Organism: Canis lupus familiaris
Source: Gene Ontology annotations
Aspect: biological process
Evidence codes: IEA electronic annotation

Genes annotated directly: involved in, IEA (6):
SLC25A4, SLC25A41, SLC25A6, SLC25A5, SLC25A31, A0A8I3Q5C3

GO term: mitochondrial ADP transmembrane transport
The process in which ADP is transported across a mitochondrial membrane, into or out of the mitochondrion.
Identifier: GO:0140021
Parent terms: is a ADP transport; is a purine-containing compound transmembrane transport; is a nucleotide transmembrane transport
